Organism: Homo sapiens
Source: ChIP-Atlas target genes
Method: ChIP-seq peaks within 1 kb of the transcription start site, averaged over public experiments; at most 1,000 genes are listed

Genes ranked by mean peak score (1000):
HEXA, WASHC2A, LAMP1, WASHC2C, SPATC1L, GOSR2, RWDD1, SUDS3, EFTUD2, DNAAF19, POLR2E, TSNAX, DCTN1, TSR3, GNPTG, ZRANB2, GRN, VPS33A, PNO1, RABL2B, SUPV3L1, CACTIN, COMMD4, RBBP5, NUP205,
ATP6V0D1, POLR3F, DZANK1, BLOC1S1, ATP5MG, RPL35A, DRC9, PAK1IP1, C6orf52, COXFA4, LYNX1-SLURP2, LYNX1, AP3M1, ADK, FARSB, C19orf48P, UPF2, NAGPA, PDAP1, BUD31, STAM2, MCOLN1, MARCHF8, COX7A2L, PES1,
TSN, SEC61B, ALG2, UROD, HECTD3, BLCAP, TTC8, RABL2A, AMDHD2, RPL21, GBA1, TBCK, SELENOF, HS2ST1, AIMP1, MRPS7, GGA3, TMED1, ICE1, IPO13, BAG6, VDAC2, PROSER1, NHLRC3, BAX,
NVL, NUP85, RBKS, BABAM2, NEURL2, CTSA, WASHC5, NSMCE2, ZNF335, PSMD1, STAM, TRMO, GOLGA5, LYRM4, FARS2, GET4, SMC2, VCF1, MTNAP1, SRD5A1, MTRNR2L2, RPS23, ATP6AP1L, RAD51AP2, EXOSC5,
BCKDHA, KLHL12, RAD9A, HSPA9, DVL2, DYNC1LI2, POR, KCTD5, COMMD9, PSMD12, OSGEP, APEX1, USP1, ZNF576, IRGQ, DPH6, MFSD1, SLC35B1, AP5Z1, TPP1, CLCN7, PIN4, STK36, RNF25, UFM1,
SF3B3, COG4, RRAGC, IQCH, AAGAB, ZNF507, RMND1, DCPH1, VTI1B, MTRNR2L8, SPNS1, GPRASP3, SLC25A25, NAIF1, COMMD1, CCT4, ADI1, SPRTN, EXOC8, SART3, KAT5, ISCU, MYH9, MTHFR, CLCN6,
HADHB, HADHA, CAPRIN1, CNOT6, PSMG2, CEP76, NME6, RABGGTB, SLC38A7, WWP2, NCLN, NAPA, RPL7, RDH10, ATP6V1G1, DNPEP, LAMTOR1, ANAPC7, FBH1, ANKRD16, UBE2Q1, PI4KB, ACTR10, ARHGAP11A-SCG5, ARHGAP11A,
MAPKAPK5, GABARAP, RPS12, SUMF1, FAF2, TRAPPC2L, GALNS, PAF1, SESN1, VARS1, RETREG2, CNPPD1, TOM1L2, DRC3, KHDRBS2, TTC4, MTRNR2L9, ANKRD26, VPS11, RGPD2, RGPD1, PTGES2, NDUFA10, MRPS5, HNRNPA2B1,
CBX3, TBC1D30, GNS, GPR137, BAD, RAB39A, SEC11C, RPS27A, CLHC1, DDX39B, ATP6V1C1, PGD, CDH15, SHPK, CTNS, IGSF8, FZD1, ILF3, FNDC3A, PEPD, SP2, XPNPEP3, ST13, GORAB, NUF2,
EIF4ENIF1, EPHA7, CEP20, CLN3, EIF2S3, RPUSD4, SIRAL1, RIMOC1, SLC35A5, ATG3, MYH14, SLC39A3, REXO1, H4C4, SKAP2, ATG9A, ANKZF1, FZD2, TAF9, RAD17, HAGH, FAHD1, AK6, DYNLL1, SKP1,
SP1, H4C12, SLC39A10, TCF3, ATP6V1H, RASSF7, LMNTD2, RNASEK, H4C11, DCP1A, WDR81, LAGE3, NR1H2, RAB5B, NUDT3, HDGFL2, FSTL5, STK17A, CDK4, MEA1, KLHDC3, MED23, CEP162, POLR2J3, TMEM116,
PCIF1, ERP29, SENP8, MYO9A, TMEM41A, GPATCH3, SELENOI, ADGRF3, ABCA3, AXDND1, LMTK2, MRPL55, EVI5L, RPS29, LRR1, C10orf88, LRRC37A3, SLC36A1, MBD4, IFT122, CDC73, NPAS4, EID2B, MRPL38, PLEKHH2,
MRPS31, CHLSN, SUCLG1, PAX9, EPHB3, NOLC1, POLDIP3, NUP107, SF3A3, NME1-NME2, NME1, ZFYVE21, XRCC3, IGF2R, VPS26A, TMEM160, SNAP47, RPN1, JMJD4, VAC14, STRBP, KLLN, TSC1, OAZ3, MRPL9,
GFI1B, MTRNR2L10, CNPY2, KHSRP, SLC25A44, MRPL44, ZNF14, NSA2, GFM2, TMEM52, ZNF654, CGGBP1, H4C3, DMAP1, H4C6, PDRG1, MRPS18C, HELQ, CRY2, TOP3A, SMCR8, TNRC6B, TNRC6A, TMEM208, FBXL9P,
PDE4C, HNRNPH2, GTPBP6, BRD3OS, SSBP1, GATB, TOM1, CTNNB1, KDM4B, PLA2G4C, DRAP1, DDX17, C11orf68, ATP7B, ALG11, VPS29, RAD9B, PWWP2A, CYTH2, ZCCHC4, TUT1, PPIP5K2, OSBPL2, GIN1, EIF2D,
FAM220A, SELENOH, ZNF292, NXT1, MICALL2, MARCHF2, POLR2J, NUP54, ERCC4, CPEB4, OSBPL1A, MED28, DHDDS, ZNF383, LRRC3, HSPA1B, RMDN3, YIPF2, TIMM29, RAB35, MRPL28, HSPBAP1, MRTO4, EMC1, CFAP410,
EIF5A2, TRIM62, MORC3, INTS12, GSTCD, KIF15, KIAA1143, RRP15, KRR1, IBA57, SLC24A1, INTS14, HYCC1, ANKRD39, SSBP2, RADIL, TTYH3, DSTYK, IER5L, DHX34, TIGD1, EIF4E2, TMEM101, STAT3, NBPF1,
MKNK2, ABHD2, ZNF823, TBC1D19, KATNB1, NR4A1, GADD45GIP1, TATDN3, QTRT1, PRRG2, NSL1, NOSIP, HMG20B, HEXIM2, KLHL20, GALK2, COPS2, SNRPA, ACTMAP, YJU2, SF3B6, FAM228B, CCDC61, CENPA, KCTD9,
CDCA2, CALM1, FNDC11, YARS1, SLC35B2, S100PBP, RPP40, ATP9B, CTSD, FYN, KDELR1, PREB, FRA10AC1, NR2C2, MIGA2, ATXN1L, TSLIG3C, DAGLA, WDR36, VPS28, ZER1, PTCD2, MRPS27, H4C9, DENR,
EIF4EBP3, TMEM222, SPOCD1, SLC35A3, HEMK2, AFF4, ZNF609, STX18, KDM4C, ZFYVE26, STX7, NOP16, HIGD2A, EPC2, CIC, AMZ2, AMOTL2, MROH1, ENO1, EFEMP2, SLC38A12, NAT9, CFAP20, BBS1, SUFU,
SPPL3, SMG7, ZNF443, SLC25A28, ERICH1, WWP1, TM9SF1, HTT, AIP, NOXA1, CCNL1, SPCS1, GLT8D1, COX16, TCN2, TAF3, RPS7, NCBP3, MAPK8IP3, TMEM80, PCBP1, MRTFA, DEAF1, ZNF440, C12orf57,
ZNF195, RAB3A, JUP, FAM222B, MIEN1, INO80B, TRAFD1, EPHA4, SNX8, GARIN5A, EMC10, RCBTB1, RBM19, CSKMT, C11orf98, RPL35, SLX9, ARPC5L, SUGP2, LENG9, GTF3C3, FBXO22, ARMC6, SNRPB, RAF1,
NMNAT1, MOB4, LZIC, TEFM, OPA1, ITGB3BP, EFCAB7, LMAN2, PPFIA4, TOMM40, RAB4B, PRMT1, ONECUT2, EIF4H, PISD, H4C2, MAP3K14, TBX18, STXBP5L, SLC25A42, MECR, CDC16, VAMP4, PSMF1, HSPE1-MOB4,
HSPE1, HSPD1, GATAD2A, MARCHF3, CDK5RAP1, SYNGR4, NAA40, ALDH18A1, SMARCA4, SDHAF3, ORAI1, IPO4, E2F6, ASMTL, RRP9, PARP3, NTAQ1, KIDINS220, H4C5, FDXR, KMT5A, ZNF143, MKNK1, MCU, SCAMP3,
FLYWCH1, RBM28, NDUFB3, HYCC2, DPH1, PLD3, C19orf47, STK32C, MLST8, LRRC27, TTBK2, RPL27, INPP5A, H4C8, GLMP, MCRS1, LRCH4, FBXO24, CTNNBIP1, VPS50, TIMM50, NOL12, KNSTRN, HEPACAM2, EGLN2,
WDR74, TSSC4, NFATC2IP, ZMYM2, NUDCD3, ATF7-NPFF, ATF7, ADCK5, ZNF718, UBA52, PLEKHM3, NDUFS3, KBTBD4, H4C15, H4C14, RBM42, HASPIN, CDK5RAP3, ZNF563, WBP2, NOL6, MAP1LC3B, FBXO31, EFCAB13, SYCE2,
FLAD1, CAMTA1, MAN2C1, ZNF319, USB1, SEC16A, RAB18, PDHX, CIMAP1D, NMRAL1, HMOX2, C9orf163, APIP, ISOC2, ZBTB17, UQCRQ, TJP3, RAD21, MTRNR2L1, GDF9, TESK2, ZNF682, POLA2, LONP1, LMBRD1,
CUEDC2, CCAR2, CATSPERD, ZNF141, WASF2, AURKAIP1, SARNP, ORMDL2, NLK, KCTD13, ARF1, ASPSCR1, ABCF3, ZNF687, PPARD, CNOT3, ZNG1E, ZNG1C, ZNF500, ZNF205, NHP2, MSANTD4, MPV17L2, HIBADH, RAB8A,
PPP1CC, MTIF2, MED20, BYSL, H2BC4, H2AC6, ZSCAN32, ZNF174, SPC24, PRDM7, MRPL58, INTS5, DNM2, AQR, TXNL1, STXBP2, SPTLC1, POLR1F, SNRNP70, POU2F1, EIF1AD, CIT, CCDC9, BANF1, MRPS14,
FOXO6, UVRAG, PABPN1, DCAF10, TOP2B, TMEM192, THUMPD1, SNAPC2, NDUFAF1, KDM3B, ZNF627, RBPJ, OTUB2, HPCAL4, CSTF2T, CHD8, ZBTB45, XRCC5, PRICKLE4, PDK2, MNAT1, KIF22, FRS3, CLTC, TRIP4,
AK2, SLC25A26, DNAJC13, DKKL1, CANX, PPIH, MTF2, MRPL21, IGHMBP2, GGA2, DNAJA3, COPS4, ZNF133, PPP2R2D, QTGAL, MTRNR2L6, COMMD8, ALDOC, TLE4, POLD2, CRB1, ZNF442, SOWAHC, SEPTIN10, SCRIB,
NCOA7, LAMTOR4, DENND4A, PKM, EDA, ARFGEF2, TOB2, SPRING1, RNFT2, GUK1, FBRS, VPS4A, SYCE3, SIRT4, PUF60, TMEM242, THOC3, PDP2, SH2B3, RRP1, RPS24, RAP2A, PRDX1, MOK, CENPW,
TBC1D13, H4C16, GCDH, CRADD, ATG14, USP30, SMG8, PEX3, ADAT2, ZCCHC14, TTC13, SLC37A4, NOL7, NOB1, EIF4G1, COMMD2, CHMP5, BAG1, TTYH2, NDST2, MRPS23, GRSF1, PINK1, ATP5MJ, ADAMTS10,
TYW1, SKA2, SBDS, PRR11, SELENOW, RABEP2, PPP5D1P, HNRNPL, DYRK1B, CALM3, BRF2, RPS20, RCL1, PKNOX1, MPHOSPH10, MCEE, IFNAR1, CDK12, BSDC1, AP3D1, XRCC2, XAB2, SRSF11, MAP2K1, LRRC40,
KHDRBS1, BAIAP2L1, ZNRF3, UBFD1, EARS2, DHX33, SLC33A1, NPC2, MITD1, ISCA2, GTF3C4, EMC2, DDX31, C19orf53, SMARCD2, SAR1B, RUVBL2, PODNL1, MAF1, KANSL1, GYS1, DCAF15, STAT1, NXF1, CREBRF,
ARHGAP39, ZNF564, S100A13, PCNX3, CHTOP, CEP85, SLC30A1, RGS9BP, PAFAH2, OSBPL3, NDUFA12, NCAM1, HUS1, GOLGA3, C18orf21, ANKRD27, WASF1, TAX1BP3, SLC41A1, RPS6KA2, PLCH2, NELFB, MRPL34, INO80C, EMC6,
CENPBD1P, CDC40, ABHD8, ZNF669, WDR11, TRAIP, TPH2, RXYLT1, NUMB, SUGCT, SNX32, PSMA1, OGA, MPLKIP, CCDC146, TMEM131, KIAA0513, IKZF5, ERGIC3, ALKBH7, ACADSB, XPO6, RFX2, NUP188, KCNAB2,
DOLK, CORO1C, BMS1, AGTRAP, VIRMA, SBK2, RFXANK, GTF2H2C, GTF2H2, BORCS8, TMEM60, TIGD6, SRFBP1, PHTF2, HMGXB3, CARM1, WDR24, CWC25, USPL1, TSEN54, TOMM20, TMUB2, MRPL45, METTL1, JPT2,
HMGB1, EEF1AKMT3, CASKIN2, UBQLN4, TUBD1, RPS6KB1, RAD23A, NDUFA5, LAMTOR2, CFAP58, AP3S2, ZNF76, SNRNP48, SLC4A2, NSFL1C, GAA, ALKBH5, SEPTIN7, RPL29, RASA4B, ALG1, TRMT61B, MNMIP1, NT5DC3, MTOR,
HEXIM1, HDAC11, CCDC12, NOAZFP, ZCWPW1, TIPIN, TAOK2, SLC25A32, RAB11B, METTL9, MEPCE, IRF9, INPP5B, INAFM1, GTF2H2C_2, DCAF13, TVP23B, TCF25, SCLY, RAD54L, PTP4A2, PRKCSH, PITPNB, NDUFS7, IPMK

Factor: SP4 (Sp4 transcription factor)
